Tubular endosome
Homo sapiens, Enrichr library Jensen COMPARTMENTS

Set type: proteins located in a subcellular compartment
Resource: http://compartments.jensenlab.org/

Genes (70):
A2M, ACAP1, AGFG1, AMPH, ANXA7, ARAF, ARF6, BLOC1S1, BLOC1S2, BLOC1S3, BLOC1S5, BLOC1S6, CD164, CD207, CD63, CDC16, CIITA, CPD, CTBP1, DOP1A, DRD3, DTNBP1, EEA1, EHD1, EHD3,
ENPP2, EPS15, F2, GGA2, IGF2R, ITGA2, KIF13A, LMBRD1, LRP1, MAP4K2, MC1R, MICAL1, MICALL1, MUC4, NEDD9, NEO1, PGRMC1, PI4K2A, PIGR, PSD, RAB11A, RAB11FIP1, RAB21, RAB35, RAB4A,
RAB5A, RAB7A, RAB8A, RUFY1, SAA1, SERPIND1, SERPINE2, SNAPIN, SNX1, SNX3, SPRTN, SYTL1, TBC1D10A, TF, TFRC, UHMK1, USP6, VAMP3, VAMP8, WTIP
